Organism: Homo sapiens
Source: Harmonizome dataset CTD Gene-Disease Associations
Set type: disease
Association: gene-disease associations by manual literature curation
Measurement: association by literature curation

Genes (1):
- H3-3B (H3.3 histone B)

Set: Chondroblastoma
A usually benign tumor composed of cells which arise from chondroblasts or their precursors and which tend to differentiate into cartilage cells. It occurs primarily in the epiphyses of adolescents. It is relatively rare and represents less than 2% of all primary bone tumors. The peak incidence is in the second decade of life; it is about twice as common in males as in females. (From Dorland, 27th ed; Holland et al., Cancer Medicine, 3d ed, p1846). A benign, lytic neoplasm usually arising from the cartilage in epiphysis and metaphysis of bone. It is a well circumscribed tumor characterized by the presence of chondroblasts, osteoclast-like giant cells, myxoid stroma formation, calcification, and mitotic activity. In aggressive cases, there is rearrangement of the 8q21 chromosome band. The tumor occurs most frequently in children and young adults. (Experimental Factor Ontology, EFO_0000331)
Link: http://ctdbase.org/detail.go?type=disease&acc=MESH:D002804
